Organism: Homo sapiens
Source: ChEA3 tissue library, muscle
Content: genes co-expressed with the factor in samples of this tissue

Co-expressed genes (300):
RP11-310K10.1, ICE2P2, MBL2, RP11-313I2.5, SGO1P2, SLCO1B3, CUL4AP1, REG1CP, DDX43P2, NR1H5P, F13B, ZNF519P1, RP11-189G24.2, RP3-428A13.1, DCAF8L1, PNPT1P2, SPATA31D4, RP11-104C4.6, RP11-629F19.1, HAUS6P2, PPP4R3C, AC009541.1, XXYAC-YR12DB5.1, ADAM30, RP11-166J5.1,
SAGE4P, SLC13A1, VN1R7P, GOLGA8G, MTND5P29, KYNUP1, ANKRD30A, CH17-125A10.1, OR12D3, CNBD1, S100A7A, KRABD5P1, BX072566.1, AKR1B10P2, AC062022.1, RP4-800O15.3, CLDN16, MRE11P1, AGXT2, RP11-560L11.1, MGAT4D, TRIM77, XXBAC-BPG111L9.11, DNAH12, AC008565.1,
CXADRP3, IFNA6, CDC27P3, TMCO5A, FMO11P, STPG2, RP11-698E18.1, RP11-64D22.1, SLC24A5, KMO, RP11-574M7.1, MTND5P17, CCDC73, SLC17A6, PLCZ1, C2orf69P2, OOSP2, ADAM24P, RP11-618M23.1, ANKRD30BP2, CHIA, CKAP2P1, RP11-104C4.2, AMY1A, TDRD15,
RP11-407P18.1, RNF17, SLC6A14, GRM5, HSF5, ROPN1, SLC18A1, OPRM1, PHKBP1, CDC27P1, C3P1, MORC1, SLC20A1P2, FOXD4L5, C1orf141, DNAH8, GABRG1, USP17L11, RAB6C-AS1, ZPBP, ZNF971P, EFCAB6, CFHR5, AP000403.3, CIBAR2,
MAP3K19, GS1-54N10.1, OR4A14P, OR11A1, RP11-362I1.2, RP11-336F14.1, BAGE2, ANKRD20A8P, LARP1BP3, AC105342.1, RP11-192B18.1, RP11-380D15.2, PPIAL4G, OR4G1P, RP11-342F21.1, ADAM7, CH17-13I23.1, PAK5, ATP5MGL, ADAM2, GS1-466O4.5, FAM9B, BNIP3P41, GXYLT1P2, CETN1,
ABCC13, UGT2B25P, RP11-355I22.8, ANKRD20A3P, ADAM20P3, DTHD1, MROH2B, AC026369.1, KCNH5, RP11-56P9.10, CTD-2014N11.2, FUT9, MTCO3P39, XKR9, GABRG3, DEUP1, OR6C65, OR10C1, RP11-568G20.2, RP11-153M7.3, SLCO1A2, RP11-90K18.1, CYP2C9, GRAMD4P3, SEMG2,
KSR2, TCP10L3, MTCO1P1, LL0XNC01-177E8.2, LDHAL6CP, C2orf69P3, TPD52L3, PCSK5, CDH7, CYSLTR1, AADACL2, TEX13C, SLC15A5, SPATA31D2P, ELAVL4, ADAM18, E2F6P3, LRRC63, ANKEF1, NAALADL2, ARHGAP42P5, RP11-472F21.1, RP11-241F15.3, DACH2, DNAH6,
ANKRD36BP2, RP11-209M4.1, UGT8, CPXCR1, RP3-358H7.1, DCDC1, DEFT1P, TEX11, HTN1, DSG4, OR4F17, ST8SIA3, PCDHA4, FTO, SEPTIN14, RP11-526D8.7, HTN3, GRIN2B, MORC4, LRRIQ1, CCER1, MAB21L3, GLYATL1, TBC1D8B, SLAMF7,
ROCK1P1, LECT2, SLC9C2, SUCLG2P4, MS4A13, SLC5A8, RP11-613G13.1, TMEM45A, TCAF2, TBC1D32, SLC9A4, PIK3C2G, RAD51AP2, RP11-128B16.5, REXO1L1P, CFAP54, RP11-566K19.8, AC018717.2, LANCL3, CYP27C1, DLGAP2, NEUROD4, BLOC1S6, AC073065.3, CYP46A1,
OR7E94P, EYS, SPATA31A3, ASB3, HERC2P8, ARHGAP42P4, LRTM3, HERC2P5, ORC4, KCNV1, ODF2L, CALB1, PACRGL, ACSM2B, SKINT1L, ABCA13, AP002962.1, FAM241A, MIPOL1, CNGB3, TPTE, OPHN1, SPC25, ASTN2, PCDH11X,
PIWIL3, RP11-25D10.2, TMEM212, OR7A17, RP11-749H20.3, ATP5F1AP10, ADAM29, PMP2, ZC3H11D, ZNF72BP, MGAT4C, FAM135B, WDPCP, SERTAD4BP, CCDC122, GLUD1P9, TEX15, BOD1L2, MTND5P7, TRAPPC3L, CCDC169, RBPJP2, RP11-497J7.4, GLRA2, GABRA4,
KPNA5, SRD5A1, ANKRD31, XKR4, SHISA9, C18orf63, TCTN1, CFAP69, UGT2A1, NPAP1P6, UTS2B, AMER2, SPMIP7, CPHL1P, RP11-301G19.2, PARP15, GOLGA8CP, OFCC1, ZSCAN30, CLRN1, RP1-274L7.4, SHCBP1L, CTD-2542C24.2, GOLGA6L22, ZDHHC15

Transcription factor: NEUROD6 (neuronal differentiation 6)
